Organism: Homo sapiens
Source: ChEA3 tissue library, cervix
Content: genes co-expressed with the factor in samples of this tissue

Co-expressed genes (300):
RP11-208P4.1 ARG1 MDH1B GPR18 RP4-576H24.2 TMEM169 RP11-440K22.1 CXCR2 ARHGAP19-SLIT1 FCRL4 CLECL1 C1orf141 CSF3R THAP5P1 KATNBL1 CASS4 IPO7P1 AC092569.2 CMTM2 TTLL2 CTB-167G5.6 CTD-2062A1.2 AOC4P DEFA3 TPM3P4
MNDA MTND5P24 TATDN3 FAM197Y7 FAM197Y3 COQ7 FDPSP8 OR10V3P KLKP1 DDX10P1 UBXN2B PDLIM1P4 CXCR1 SERPINB10 S100Z KARS1P3 AC005189.6 HNRNPA3P2 YWHAQP7 RP13-313G19.2 ZNF733P RP11-323C15.1 RPS6P21 TTC39DP RPL34P3
ELOCP22 RP11-209M4.1 TCERG1L ATP5MC1P3 USP12PX GCSHP4 RP11-157D18.2 BEND7P1 RP11-420K14.2 NANOGP7 RP11-32P22.1 RP11-419L20.2 RP11-807C20.2 TRMT112P3 NDUFB4P3 TMSB4XP2 RP11-489M13.1 NANOGP8 TDO2 KRT8P25 EIF3LP1 CTD-2547L16.3 LRRC18 CD46P1 SRGN
KCNA1 RPL23AP19 AC005176.2 RP11-680H20.1 R3HDM2P2 TPM3P8 LYL1 CLEC2B OR52K3P SIGLEC12 CCR3 VNN2 RP11-83A24.1 SELL SUSD3 AC005300.5 EPHB1 RP11-297L17.6 MROH7-TTC4 CCN6 VN1R1 RP11-445P17.5 HMGN1P10 DEFA1 PRSS30P
CLEC4M ANP32D SCLT1 RP11-762H8.2 RESF1 GCA CFAP221 MANSC1 RNF170 CIRSR FABP7 CTC-281F24.3 BSND AC096775.2 AIM2 APOA2 PROK2 RUBCNL EVI2B GRM6 RPS7P15 ZNF215 RPA4 RGS2 RP11-583F2.1
CTC-338M12.13 NAMPTP1 RP11-331G2.6 RP11-299H22.3 TRIM73 CYCSP40 TSPAN32 RP11-925D8.3 RPL23AP75 PABPC3 TATDN1P1 RP11-631M6.3 SDR16C6P LURAP1 RP11-119H12.1 MEFV RP11-444E17.6 OSM KCNH7 EXOC6 UBE2B JMJD1C SAT1 AMZ2P1 ZNF396
RP11-364B6.2 SRP19 CNPY4 ADGRE3 TMEM70 FTLP6 DNAAF11 LGALS4 PRR29 CGRRF1 CLEC7A IRAG2 NPY6RP SPATA31C1 FCGR3B RBMY2FP HAAO AL592183.1 TREML4 DNAH3 LDLRAD1 FGR INTS6P1 MYLIP ACP7
DYDC2 AC007906.1 KLRB1 SLC19A4P ITK PNRC1 MRPL18 LSMEM1 CCDC28A NFE2 RP11-193E15.4 TRAT1 KCNMB3 OSER1 RAX2 RNF13 FRMD1 TANK CNOT4 TMEM167B CKLF PSTK TMEM154 H3-3B MMP25
ZNF597 RP11-1348G14.1 BCL2L15 SRR RPS3AP41 YPEL5 HSCB RP11-231P20.2 CREB5 CYP3A43 ALOX5AP FCRL2 IAPP PPBP MOG PHACTR1 TESPA1 ASIC4 TET2 RPSAP36 IL23R PTGS2 ACER1 CYP4F8 UTY
EEF1A1P17 GMFG IL1R2 GZF1 RP11-343H5.4 LARP1BP2 POU5F1 FAM9C LCMT2 RPL21P121 CPPED1 TTC32 FPR1 LRRC37A11P RPL12P37 HSD17B11 CACNA1F LST1 EAF2 RPS18P6 LILRA6 CCDC17 TMEM130 CH17-60O17.11 IGHVII-44-2D
CEP19 VNN3P FBXO6 SLC12A1 KCNRG SDCBP SHOC2 ZNF962P TMEM71 CCDC163 DHRS9 ZRSR2 CWC25 CPEB4 ASZ1 ILDR2 RP11-532L16.1 PLEK CCNH BNIP3P28 DACH2 ST20 RP13-93L13.2 MPPE1 TMEM35B
NAMPT RP11-80H18.3 ZNF708 CDC42P5 ZBED11 SLC66A3 SFT2D3 CXCL5 ARL11 FCAR SIRPD MRPS18C SP140 TBC1D7 CASP1 BIN2 EFCAB5 PILRA RP11-570L14.1 QPCT NMNAT1 FTH1P10 CTBS TREM1 NOP10

Transcription factor: ZSCAN16 (zinc finger and SCAN domain containing 16)
